Organism: Homo sapiens
Source: Enrichr library DisGeNET
Set type: genes associated with a disease
Resource: https://www.disgenet.org

Genes (94):
- CXCL8 (C-X-C motif chemokine ligand 8)
- BTG3 (BTG anti-proliferation factor 3)
- SFRP1 (secreted frizzled related protein 1)
- IL1A (interleukin 1 alpha)
- ANP32B (acidic nuclear phosphoprotein 32 family member B)
- IL20 (interleukin 20)
- APOH (apolipoprotein H)
- HLA-DQB1 (major histocompatibility complex, class II, DQ beta 1)
- TNF (tumor necrosis factor)
- FRZB (frizzled related protein)
- PADI4 (peptidyl arginine deiminase 4)
- BAK1 (BCL2 antagonist/killer 1)
- PDLIM7 (PDZ and LIM domain 7)
- FOLR2 (folate receptor beta)
- HLA-G (major histocompatibility complex, class I, G)
- MAS1 (MAS1 proto-oncogene, G protein-coupled receptor)
- ABCB1 (ATP binding cassette subfamily B member 1)
- CALR (calreticulin)
- SRRM2 (serine/arginine repetitive matrix 2)
- MGP (matrix Gla protein)
- RO60 (Ro60, Y RNA binding protein)
- VEGFA (vascular endothelial growth factor A)
- MAPK1 (mitogen-activated protein kinase 1)
- GRAP2 (GRB2 related adaptor protein 2)
- FSTL1 (follistatin like 1)
- MIR146A (microRNA 146a)
- TNFSF13 (TNF superfamily member 13)
- PSMB9 (proteasome 20S subunit beta 9)
- INHBA (inhibin subunit beta A)
- IL2 (interleukin 2)
- PTGS2 (prostaglandin-endoperoxide synthase 2)
- IRF5 (interferon regulatory factor 5)
- MEFV (MEFV innate immunity regulator, pyrin)
- KLRC2 (killer cell lectin like receptor C2)
- PNO1 (partner of NOB1 homolog)
- CRYGD (crystallin gamma D)
- SPTBN1 (spectrin beta, non-erythrocytic 1)
- MAPK14 (mitogen-activated protein kinase 14)
- F3 (coagulation factor III, tissue factor)
- TRIM21 (tripartite motif containing 21)
- CFHR1 (complement factor H related 1)
- SPTA1 (spectrin alpha, erythrocytic 1)
- NOS3 (nitric oxide synthase 3)
- HLA-DRB1 (major histocompatibility complex, class II, DR beta 1)
- HNRNPD (heterogeneous nuclear ribonucleoprotein D)
- PTBP1 (polypyrimidine tract binding protein 1)
- HLA-DRB4 (major histocompatibility complex, class II, DR beta 4)
- XRCC6 (X-ray repair cross complementing 6)
- IFNA1 (interferon alpha 1)
- TNC (tenascin C)
- CRK (CRK proto-oncogene, adaptor protein)
- TNFSF13B (TNF superfamily member 13b)
- RNF19A (ring finger protein 19A, RBR E3 ubiquitin protein ligase)
- IL33 (interleukin 33)
- VIL1 (villin 1)
- FSTL3 (follistatin like 3)
- RNPC3 (RNA binding region (RNP1, RRM) containing 3)
- AGBL2 (AGBL carboxypeptidase 2)
- TWIST1 (twist family bHLH transcription factor 1)
- IL6 (interleukin 6)
- TRBV20OR9-2 (T cell receptor beta variable 20/OR9-2 (non-functional))
- SERPINA1 (serpin family A member 1)
- POLDIP2 (DNA polymerase delta interacting protein 2)
- TNP1 (transition protein 1)
- CDR3 (Cerebellar degeneration-related autoantigen-3)
- HPP1
- DHX9 (DExH-box helicase 9)
- VIP (vasoactive intestinal peptide)
- HLA-C (major histocompatibility complex, class I, C)
- AHSA1 (activator of HSP90 ATPase activity 1)
- CAST (calpastatin)
- MT-CO2 (mitochondrially encoded cytochrome c oxidase II)
- PRF1 (perforin 1)
- ATN1 (atrophin 1)
- GOLGB1 (golgin B1)
- CIC (capicua transcriptional repressor)
- AIMP2 (aminoacyl tRNA synthetase complex interacting multifunctional protein 2)
- PRL (prolactin)
- RBMS3 (RNA binding motif single stranded interacting protein 3)
- IL18 (interleukin 18)
- SOX13 (SRY-box transcription factor 13)
- ERAP1 (endoplasmic reticulum aminopeptidase 1)
- IFNA13 (interferon alpha 13)
- CRP (C-reactive protein)
- NRP1 (neuropilin 1)
- IL1B (interleukin 1 beta)
- FCGR3A (Fc gamma receptor IIIa)
- DES (desmin)
- CX3CL1 (C-X3-C motif chemokine ligand 1)
- TRAF1 (TNF receptor associated factor 1)
- C3 (complement C3)
- IL17B (interleukin 17B)
- CFH (complement factor H)
- MIR155 (microRNA 155)

Gene list: Rheumatism
